# negative regulation of biomineral tissue development

Organism: Macaca mulatta
Source: Gene Ontology annotations
Aspect: biological process
Evidence codes: IEA electronic annotation; ISS sequence or structural similarity

Any process that stops, prevents, or reduces the frequency, rate or extent of biomineral tissue development, the formation of hard tissues that consist mainly of inorganic compounds.

Genes annotated directly (2):
- GAS6 (growth arrest specific 6): involved in, IEA; ISS
- SOX9 (SRY-box transcription factor 9): involved in, IEA; ISS

Genes annotated directly: involved in, IEA (4):
- HEY2 (hes related family bHLH transcription factor with YRPW motif 2)
- NOTCH1 (notch receptor 1)
- TGFB1 (transforming growth factor beta 1)
- CDON (cell adhesion associated, oncogene regulated)

Further genes annotated to more specific terms (11):
SRGN, ECM1, AHSG, RFLNA, PTK2B, ASPN, BCOR, FGF23, CCR1, GREM1, RFLNB

Identifier: GO:0070168
Parent terms: is a negative regulation of developmental process; is a regulation of biomineral tissue development
Regulates: negatively regulates biomineral tissue development
Child terms with annotated genes: negative regulation of bone mineralization (10); negative regulation of tooth mineralization (2)
